PSMD14 (Homo sapiens): relations recorded in curated interaction databases

PSMD14 interacts with ABCD3 (BioGRID) [PMID 30745168]; ABCE1 (BioGRID) [PMID 25659154]; ABRAXAS2 (IntAct) [PMID 19214193]; ACLY (BioGRID) [PMID 35831314]; ACTB (BioGRID) [PMID 30745168]; ACTG1 (BioGRID) [PMID 30745168]; ACVR1 (BioGRID) [PMID 31685442]; ACVR2B (BioGRID) [PMID 31685442]; ADRM1 (IntAct/BioGRID/HPRD) [PMID 17139257, 17323924, 22863883, 24743594, 24811749, 26186194 and 10 more]; AFG2A (IntAct/BioGRID) [PMID 26496610]; AGR2 (BioGRID) [PMID 30575818]; AHCYL1 (BioGRID) [PMID 35831314]; AHNAK2 (BioGRID) [PMID 22863883]; ALB (BioGRID) [PMID 30745168]; ALDH1L1 (BioGRID) [PMID 29979702]; ALKBH1 (BioGRID) [PMID 30745168]; AMFR (IntAct/BioGRID) [PMID 22119785]; APOB (BioGRID) [PMID 26344197]; AR (BioGRID) [PMID 32814769]; ARHGAP18 (BioGRID) [PMID 30745168]; ARHGEF39 (BioGRID) [PMID 30745168]; ARID4B (BioGRID) [PMID 30745168]; ART4 (BioGRID) [PMID 30745168]; ASAP3 (BioGRID) [PMID 30745168]; ASPSCR1 (BioGRID) [PMID 35530310].
PSMD14 interacts with ATP5F1A (BioGRID) [PMID 30745168]; ATXN3 (BioGRID) [PMID 30455355]; AURKB (IntAct/BioGRID) [PMID 32707033]; AVPR1A (BioGRID) [PMID 30745168]; BABAM1 (IntAct) [PMID 19214193]; BAG2 (BioGRID) [PMID 35530310]; BAG6 (BioGRID) [PMID 26169395, 28821611, 35530310]; BAIAP2L1 (IntAct/BioGRID) [PMID 26496610]; BAP1 (BioGRID) [PMID 35446349]; BBOF1 (BioGRID) [PMID 30745168]; BCAR1 (BioGRID) [PMID 30745168]; BCL2L14 (BioGRID) [PMID 30745168]; BCR (IntAct/BioGRID) [PMID 32707033]; BIRC3 (BioGRID) [PMID 30948266]; BMPR1A (BioGRID) [PMID 31685442]; BMS1 (BioGRID) [PMID 30745168]; BRCA1 (BioGRID) [PMID 26831064]; BRD4 (BioGRID) [PMID 35987950]; BRIP1 (BioGRID) [PMID 30745168]; BUB3 (BioGRID) [PMID 35530310]; CAMK1 (IntAct/BioGRID) [PMID 32707033]; CARD9 (BioGRID) [PMID 30745168]; CASP10 (BioGRID) [PMID 30745168]; CAV1 (BioGRID) [PMID 30745168]; CAVIN1 (BioGRID) [PMID 30745168].
PSMD14 interacts with CCDC174 (BioGRID) [PMID 30745168]; CCDC47 (BioGRID) [PMID 30745168]; CCDC74A (BioGRID) [PMID 33961781]; CCDC74B (IntAct/BioGRID) [PMID 26186194, 28514442, 33961781]; CCDC92 (IntAct/BioGRID) [PMID 26186194, 28514442, 33961781]; CCNF (BioGRID) [PMID 33729478]; CCT2 (BioGRID) [PMID 30745168, 35530310]; CCT3 (BioGRID) [PMID 30745168, 35530310]; CCT4 (BioGRID) [PMID 30745168, 35530310]; CCT5 (BioGRID) [PMID 30745168, 35530310]; CCT6A (BioGRID) [PMID 30745168, 35530310]; CCT7 (BioGRID) [PMID 30745168, 35530310]; CCT8 (BioGRID) [PMID 30745168, 35530310]; CD2BP2 (BioGRID) [PMID 30745168]; CD9 (BioGRID) [PMID 30745168]; CDC37 (BioGRID) [PMID 35831314]; CENPE (BioGRID) [PMID 30745168]; CEP85 (BioGRID) [PMID 30745168]; CERS2 (IntAct) [PMID 20195357]; CFTR (IntAct/BioGRID) [PMID 26618866, 36012204]; CHD3 (IntAct/BioGRID) [PMID 26496610]; CHD6 (BioGRID) [PMID 30745168]; CMYA5 (BioGRID) [PMID 30745168]; CNTRL (IntAct/BioGRID) [PMID 26638075]; COA7 (BioGRID) [PMID 30745168].
PSMD14 interacts with COG6 (BioGRID) [PMID 30745168]; COPS2 (IntAct) [PMID 19214193]; COPS3 (IntAct) [PMID 19214193]; COPS4 (IntAct) [PMID 19214193]; COPS5 (IntAct) [PMID 19214193]; COPS6 (IntAct/BioGRID) [PMID 19214193, 26344197]; COPS7A (IntAct) [PMID 19214193]; COPS8 (IntAct) [PMID 19214193]; CRNKL1 (BioGRID) [PMID 30745168]; CSK (BioGRID) [PMID 30745168]; CTPS2 (BioGRID) [PMID 35831314]; CYLD (BioGRID) [PMID 31067453]; DARS1 (BioGRID) [PMID 30745168]; DCD (BioGRID) [PMID 30745168]; DCTN1 (IntAct/BioGRID) [PMID 26638075, 30745168]; DDB1 (IntAct/BioGRID) [PMID 19214193, 35530310]; DDI1 (BioGRID) [PMID 27114451]; DDI2 (BioGRID) [PMID 27114451, 35358511]; DDRGK1 (BioGRID) [PMID 32807901]; DDX17 (BioGRID) [PMID 30745168]; DDX24 (BioGRID) [PMID 30745168, 35864588]; DDX39A (BioGRID) [PMID 30745168, 32393512]; DDX39B (BioGRID) [PMID 30745168]; DDX47 (BioGRID) [PMID 30745168]; DDX5 (BioGRID) [PMID 30745168].
PSMD14 interacts with DENND5B (BioGRID) [PMID 30745168]; DEPDC1 (BioGRID) [PMID 30745168]; DGKQ (BioGRID) [PMID 30745168]; DHCR24 (BioGRID) [PMID 30745168]; DHX15 (BioGRID) [PMID 30745168]; DHX9 (BioGRID) [PMID 30745168]; DLG2 (BioGRID) [PMID 30745168]; DNAH10 (BioGRID) [PMID 30745168]; DNAH5 (BioGRID) [PMID 30745168]; DNAJA1 (BioGRID) [PMID 35530310]; DNAJC14 (BioGRID) [PMID 30745168]; DPY30 (IntAct/BioGRID) [PMID 25416956, 32296183]; DSP (BioGRID) [PMID 30745168]; DUOXA1 (BioGRID) [PMID 30745168]; DUSP4 (IntAct/BioGRID) [PMID 31980649]; DYNC1I2 (BioGRID) [PMID 28718761]; E2F1 (BioGRID) [PMID 26510456, 30590814, 33456565]; ECPAS (IntAct/BioGRID) [PMID 22863883, 24811749, 28821611]; EDEM1 (IntAct/BioGRID) [PMID 26496610]; EEF1A1 (BioGRID) [PMID 30745168]; EEF1A2 (BioGRID) [PMID 30745168]; EEF1G (BioGRID) [PMID 30745168]; EFCAB2 (BioGRID) [PMID 30745168]; EGLN3 (BioGRID) [PMID 26972000, 30745168]; EHMT2 (IntAct/BioGRID) [PMID 27705803].
PSMD14 interacts with EIF2S3 (BioGRID) [PMID 30745168]; EIF3L (BioGRID) [PMID 30745168]; EIF4B (BioGRID) [PMID 30745168]; EIF4G1 (BioGRID) [PMID 35831314]; ELOB (BioGRID) [PMID 30745168, 35831314]; ENO1 (BioGRID) [PMID 30745168]; EXOC6 (BioGRID) [PMID 35530310]; EYA3 (BioGRID) [PMID 28675297]; EZH2 (BioGRID) [PMID 36517590]; FAF2 (BioGRID) [PMID 35530310]; FAM9B (IntAct/BioGRID) [PMID 25416956]; FANCD2 (BioGRID) [PMID 31180492]; FARSA (BioGRID) [PMID 30745168]; FGF11 (BioGRID) [PMID 28027390]; FKBP8 (BioGRID) [PMID 17573772]; FLG (BioGRID) [PMID 30745168]; FLNA (BioGRID) [PMID 30745168]; FLNB (BioGRID) [PMID 30745168]; FMN1 (BioGRID) [PMID 30745168]; FSIP1 (BioGRID) [PMID 30745168]; FZR1 (BioGRID) [PMID 33306668]; GET3 (BioGRID) [PMID 28821611]; GET4 (BioGRID) [PMID 28821611]; GIPC2 (BioGRID) [PMID 30745168]; GLG1 (BioGRID) [PMID 30745168].
PSMD14 interacts with GLRX3 (BioGRID) [PMID 35530310]; GOLGA3 (BioGRID) [PMID 30745168]; GOT2 (BioGRID) [PMID 35530310]; GPATCH2 (BioGRID) [PMID 30745168]; GPRC5A (BioGRID) [PMID 30745168]; GRAMD2A (BioGRID) [PMID 30745168]; GRB2 (BioGRID) [PMID 19380743]; GSTM3 (BioGRID) [PMID 30745168]; GUF1 (BioGRID) [PMID 30745168]; H1-1 (BioGRID) [PMID 30745168]; H1-2 (BioGRID) [PMID 30745168]; H1-3 (BioGRID) [PMID 30745168]; H1-4 (BioGRID) [PMID 30745168]; H1-5 (BioGRID) [PMID 30745168]; H2BC1 (BioGRID) [PMID 30745168]; H2BC10 (BioGRID) [PMID 30745168]; H2BC11 (BioGRID) [PMID 30745168]; H2BC12 (BioGRID) [PMID 30745168]; H2BC12L (BioGRID) [PMID 30745168]; H2BC13 (BioGRID) [PMID 30745168]; H2BC14 (BioGRID) [PMID 30745168]; H2BC15 (BioGRID) [PMID 30745168]; H2BC17 (BioGRID) [PMID 30745168]; H2BC18 (BioGRID) [PMID 30745168]; H2BC21 (BioGRID) [PMID 30745168].
PSMD14 interacts with H2BC3 (BioGRID) [PMID 30745168]; H2BC4 (BioGRID) [PMID 30745168]; H2BC5 (BioGRID) [PMID 30745168]; H2BC6 (BioGRID) [PMID 30745168]; H2BC7 (BioGRID) [PMID 30745168]; H2BC8 (BioGRID) [PMID 30745168]; H2BC9 (BioGRID) [PMID 30745168]; HADH (BioGRID) [PMID 35530310]; HERC1 (BioGRID) [PMID 30745168]; HERC2 (BioGRID) [PMID 24743594]; HEXIM1 (BioGRID) [PMID 29845934]; HIF1AN (IntAct/BioGRID) [PMID 26972000]; HNRNPH1 (BioGRID) [PMID 30745168]; HNRNPH2 (BioGRID) [PMID 30745168]; HNRNPK (BioGRID) [PMID 30745168]; HNRNPL (BioGRID) [PMID 30745168]; HNRNPM (BioGRID) [PMID 30745168]; HOXA3 (BioGRID) [PMID 30745168]; HPS3 (BioGRID) [PMID 30745168]; HSD17B10 (IntAct/BioGRID) [PMID 29128334]; HSF2BP (BioGRID) [PMID 30745168]; HSP90AA1 (BioGRID) [PMID 35530310]; HSP90AB1 (BioGRID) [PMID 35530310]; HSP90B1 (BioGRID) [PMID 35530310]; HSPA1A (BioGRID) [PMID 28821611, 30745168, 32723828, 35530310].
PSMD14 interacts with HSPA1B (BioGRID) [PMID 28821611, 30745168, 32723828, 35530310]; HSPA4 (BioGRID) [PMID 35530310]; HSPA4L (BioGRID) [PMID 35530310]; HSPA5 (BioGRID) [PMID 35530310]; HSPA7 (BioGRID) [PMID 28821611, 30745168, 32723828, 35530310]; HSPA8 (BioGRID) [PMID 30745168, 32687490, 35530310]; HSPA9 (BioGRID) [PMID 35530310]; HSPB1 (BioGRID) [PMID 35530310]; HSPD1 (BioGRID) [PMID 30745168, 35530310]; HSPE1 (BioGRID) [PMID 35530310]; HSPH1 (BioGRID) [PMID 35530310, 35831314]; HTT (IntAct/BioGRID) [PMID 25959826, 32814053]; HUWE1 (IntAct/BioGRID) [PMID 19214193, 24743594, 25147182]; ICE2 (BioGRID) [PMID 30745168]; ID1 (BioGRID) [PMID 35636624]; IGSF3 (BioGRID) [PMID 30745168]; IKBKE (IntAct/BioGRID) [PMID 17353931, 32476569]; IL12RB1 (BioGRID) [PMID 30745168]; ILF2 (BioGRID) [PMID 35831314]; ILF3 (BioGRID) [PMID 35831314]; IMPDH2 (BioGRID) [PMID 35831314]; INA (BioGRID) [PMID 30745168]; INSIG2 (BioGRID) [PMID 19815544]; INSYN2B (BioGRID) [PMID 30745168]; INTS5 (BioGRID) [PMID 30745168].
PSMD14 interacts with IPP (IntAct/BioGRID) [PMID 26496610]; IQCE (BioGRID) [PMID 30745168]; IRF3 (BioGRID) [PMID 32476569]; ISG15 (BioGRID) [PMID 34599178]; JUN (IntAct) [PMID 25609649]; KANK2 (BioGRID) [PMID 30745168]; KBTBD4 (BioGRID) [PMID 33417871]; KHDRBS1 (BioGRID) [PMID 30745168]; KHDRBS2 (BioGRID) [PMID 30745168]; KHDRBS3 (BioGRID) [PMID 30745168]; KIF11 (BioGRID) [PMID 30745168]; KIF27 (BioGRID) [PMID 30745168]; KIF5B (BioGRID) [PMID 35831314]; KIT (BioGRID) [PMID 30745168]; KIZ (BioGRID) [PMID 30745168]; KLF16 (IntAct/BioGRID) [PMID 35140242]; KLF8 (IntAct/BioGRID) [PMID 35140242]; KNL1 (BioGRID) [PMID 30745168]; KRI1 (BioGRID) [PMID 30745168]; L1TD1 (IntAct) [PMID 25702638]; L3MBTL1 (IntAct/BioGRID) [PMID 27705803]; L3MBTL4 (BioGRID) [PMID 30745168]; LARP1 (BioGRID) [PMID 35831314]; LCTL (BioGRID) [PMID 30745168]; LIFR (BioGRID) [PMID 30745168].
PSMD14 interacts with LIMK2 (IntAct/BioGRID) [PMID 32707033]; LMNA (BioGRID) [PMID 30745168]; LRIG3 (BioGRID) [PMID 30745168]; LRPPRC (BioGRID) [PMID 35831314, 36328147]; LRRK2 (IntAct) [PMID 31046837]; LSS (BioGRID) [PMID 30745168]; MAF (BioGRID) [PMID 32842143]; MAGED2 (BioGRID) [PMID 35530310]; MAGI1 (BioGRID) [PMID 30745168]; MANEA (BioGRID) [PMID 30745168]; MAP2K1 (BioGRID) [PMID 27684187]; MAP3K14 (BioGRID) [PMID 30745168]; MAPK6 (IntAct/BioGRID) [PMID 26972000]; MAPT (IntAct) [PMID 26269332, 35063084]; MAVS (BioGRID) [PMID 32476569]; MAX (BIND) [PMID 12808131]; MCC (IntAct) [PMID 17353931]; MCFD2 (BioGRID) [PMID 26344197]; MCM9 (BioGRID) [PMID 26300262, 26870752]; MEOX2 (IntAct/BioGRID) [PMID 25416956]; MEPCE (BioGRID) [PMID 29845934]; MFF (BioGRID) [PMID 30745168]; MFSD4A (BioGRID) [PMID 30745168]; MICALL2 (BioGRID) [PMID 30745168]; MID1 (BioGRID) [PMID 26748699].
PSMD14 interacts with MITF (BioGRID) [PMID 20058232]; MLF2 (BioGRID) [PMID 30745168]; MOB3C (BioGRID) [PMID 37536630]; MSN (BioGRID) [PMID 35831314]; MTCH1 (BioGRID) [PMID 26344197]; MTCL2 (BioGRID) [PMID 30745168]; MTOR (BioGRID) [PMID 34171383]; MVP (BioGRID) [PMID 30745168]; MYC (BIND) [PMID 12808131]; NCL (BioGRID) [PMID 30745168, 35530310, 35831314]; NCOA4 (IntAct/BioGRID) [PMID 26496610]; NEFL (BioGRID) [PMID 30745168]; NEK7 (IntAct/BioGRID) [PMID 32707033]; NEUROG1 (BioGRID) [PMID 30745168]; NFX1 (BioGRID) [PMID 31059266]; NLRP9 (BioGRID) [PMID 26344197]; NMRAL1 (BioGRID) [PMID 31796584]; NOS2 (BioGRID) [PMID 23438482]; NOSTRIN (BioGRID) [PMID 30745168]; NPHP1 (IntAct/BioGRID) [PMID 26638075]; NR1H4 (BioGRID) [PMID 30745168]; NR2C2 (BioGRID) [PMID 30463901]; NRBP2 (IntAct/BioGRID) [PMID 32707033]; NSUN2 (BioGRID) [PMID 30745168]; NT5C2 (BioGRID) [PMID 30745168].
PSMD14 interacts with NTRK1 (BioGRID) [PMID 25921289]; NUDCD2 (BioGRID) [PMID 22939629]; ODR4 (BioGRID) [PMID 30745168]; OFD1 (IntAct/BioGRID) [PMID 26638075]; OLIG1 (IntAct/BioGRID) [PMID 21988832]; OR2T29 (BioGRID) [PMID 30745168]; OR2T5 (BioGRID) [PMID 30745168]; P2RY6 (IntAct/BioGRID) [PMID 30833792]; PAAF1 (IntAct/BioGRID) [PMID 17323924, 17353931, 19214193, 26344197, 28539385, 35530310 and 1 more]; PASD1 (BioGRID) [PMID 30745168]; PATJ (BioGRID) [PMID 30745168]; PCBP4 (BioGRID) [PMID 30745168]; PCDH11X (BioGRID) [PMID 30745168]; PCDH11Y (BioGRID) [PMID 30745168]; PCK1 (BioGRID) [PMID 21726808]; PCLO (BioGRID) [PMID 30745168]; PCNT (BioGRID) [PMID 30745168]; PDIA5 (BioGRID) [PMID 26344197]; PDZD7 (BioGRID) [PMID 30745168]; PFKFB2 (BioGRID) [PMID 30745168]; PHETA1 (BioGRID) [PMID 30745168]; PKHD1 (BioGRID) [PMID 30745168]; PKM (BioGRID) [PMID 30745168]; PLEC (BioGRID) [PMID 30745168]; PLEKHA4 (BioGRID) [PMID 31091453].
PSMD14 interacts with PLEKHB2 (IntAct) [PMID 16169070]; PLS3 (BioGRID) [PMID 35831314]; PLXDC1 (BioGRID) [PMID 30745168]; PLXNA3 (BioGRID) [PMID 30745168]; POC5 (IntAct/BioGRID) [PMID 26638075]; POLR2B (BioGRID) [PMID 35530310]; POMK (IntAct/BioGRID) [PMID 32707033]; PPARD (BioGRID) [PMID 30745168]; PPFIBP2 (BioGRID) [PMID 30745168]; PPM1B (BioGRID) [PMID 30745168]; PPP1R12B (BioGRID) [PMID 30745168]; PRKAB1 (IntAct) [PMID 17353931]; PRKN (BioGRID) [PMID 23503661, 35256949, 35509820, 35987950]; PRMT5 (BioGRID) [PMID 30745168]; PRPF31 (BioGRID) [PMID 30745168]; PRPF8 (BioGRID) [PMID 26344197]; PRSS1 (BioGRID) [PMID 30745168]; PSEN1 (IntAct/BioGRID) [PMID 25959826]; PSMA1 (IntAct/BioGRID) [PMID 17323924, 21733848, 22939629, 24429290, 26344197, 26496610 and 6 more]; PSMA2 (IntAct/BioGRID) [PMID 17323924, 19193609, 24121268, 26344197, 27428775, 28821611 and 4 more]; PSMA3 (IntAct/BioGRID) [PMID 17323924, 19412159, 26344197, 27428775, 28821611, 29636472 and 3 more]; PSMA4 (IntAct/BioGRID) [PMID 17323924, 22939629, 26344197, 27428775, 28821611, 29636472 and 4 more]; PSMA5 (IntAct/BioGRID) [PMID 17323924, 22939629, 26344197, 26496610, 27428775, 28821611 and 4 more]; PSMA6 (IntAct/BioGRID) [PMID 17323924, 19781552, 22939629, 26344197, 27428775, 28821611 and 4 more]; PSMA7 (IntAct/BioGRID) [PMID 17323924, 19214193, 22939629, 27428775, 28821611, 29636472 and 3 more].
PSMD14 interacts with PSMA8 (BioGRID) [PMID 22939629]; PSMB1 (IntAct/BioGRID) [PMID 17323924, 22939629, 27428775, 28821611, 29636472, 30479383 and 2 more]; PSMB2 (IntAct/BioGRID) [PMID 17323924, 22939629, 27428775, 28821611, 29636472, 30479383 and 2 more]; PSMB3 (IntAct/BioGRID) [PMID 17323924, 22939629, 26344197, 27428775, 28514442, 28821611 and 5 more]; PSMB4 (IntAct/BioGRID) [PMID 17323924, 22939629, 26344197, 27428775, 28821611, 29636472 and 3 more]; PSMB5 (IntAct/BioGRID) [PMID 17323924, 24743594, 26344197, 27428775, 28821611, 29636472 and 3 more]; PSMB6 (IntAct/BioGRID) [PMID 17323924, 22939629, 26344197, 27428775, 28821611, 29636472 and 3 more]; PSMB7 (IntAct/BioGRID) [PMID 17323924, 22939629, 27428775, 28821611, 29636472, 30479383 and 2 more]; PSMB8 (BioGRID) [PMID 26344197, 35831314]; PSMB9 (IntAct/BioGRID) [PMID 26186194, 28514442, 33961781]; PSMC1 (IntAct/BioGRID) [PMID 17323924, 19214193, 19615732, 22863883, 22939629, 24811749 and 9 more]; PSMC2 (IntAct/BioGRID) [PMID 17323924, 19214193, 19615732, 22863883, 22939629, 24811749 and 11 more]; PSMC3 (IntAct/BioGRID) [PMID 17323924, 19214193, 22863883, 22939629, 24743594, 24811749 and 10 more]; PSMC4 (IntAct/BioGRID) [PMID 17323924, 19214193, 22863883, 22939629, 24811749, 26344197 and 13 more]; PSMC5 (IntAct/BioGRID) [PMID 17323924, 19214193, 22863883, 22939629, 24811749, 26337389 and 12 more]; PSMC6 (IntAct/BioGRID) [PMID 17323924, 19412159, 22863883, 22939629, 24811749, 26344197 and 7 more]; PSMD1 (IntAct/BioGRID) [PMID 17323924, 19214193, 19615732, 22863883, 22939629, 24743594 and 13 more]; PSMD10 (IntAct/BioGRID) [PMID 17323924, 19214193, 19412159, 19615732, 22939629, 26344197 and 6 more]; PSMD11 (IntAct/BioGRID) [PMID 17323924, 19214193, 19615732, 22863883, 22939629, 24811749 and 11 more]; PSMD12 (IntAct/BioGRID) [PMID 17323924, 19214193, 19615732, 22863883, 22939629, 24811749 and 13 more]; PSMD13 (IntAct/BioGRID) [PMID 17323924, 17353931, 19615732, 22863883, 22939629, 24811749 and 10 more]; PSMD2 (IntAct/BioGRID) [PMID 17323924, 19214193, 22863883, 22939629, 26344197, 26496610 and 11 more]; PSMD3 (IntAct/BioGRID) [PMID 17323924, 18775730, 19214193, 19615732, 22863883, 22939629 and 12 more]; PSMD4 (IntAct/BioGRID) [PMID 17323924, 19412159, 19781552, 22939629, 24121268, 24743594 and 16 more]; PSMD5 (IntAct/BioGRID) [PMID 19214193, 19490896, 26344197, 28539385, 30745168, 33961781 and 1 more].
PSMD14 interacts with PSMD6 (IntAct/BioGRID) [PMID 17323924, 17353931, 19214193, 19615732, 22863883, 22939629 and 11 more]; PSMD7 (IntAct/BioGRID) [PMID 17323924, 19214193, 19615732, 20656689, 22863883, 22939629 and 16 more]; PSMD8 (IntAct/BioGRID) [PMID 17323924, 19615732, 22863883, 22939629, 24743594, 24811749 and 9 more]; PSMD9 (BioGRID) [PMID 26344197, 28539385, 28821611, 33961781, 35530310, 35831314]; PSME1 (BioGRID) [PMID 17323924, 24429290, 28821611, 35530310, 35831314]; PSME2 (BioGRID) [PMID 17323924, 28821611, 35530310, 35831314]; PSME3 (IntAct/BioGRID) [PMID 17323924, 24811749, 28821611, 35530310]; PSME4 (BioGRID) [PMID 17323924, 28821611, 35530310]; PTBP1 (BioGRID) [PMID 30745168]; PTPN2 (IntAct/BioGRID) [PMID 26496610, 28675297]; PTPRA (BioGRID) [PMID 30745168]; PUSL1 (BioGRID) [PMID 30745168]; RAB1A (BioGRID) [PMID 35831314]; RAB21 (BioGRID) [PMID 30745168]; RAB5A (IntAct/BioGRID) [PMID 31980649]; RAD23A (BioGRID) [PMID 19013454, 35530310]; RAD23B (BioGRID) [PMID 17323924, 27114451, 35530310]; RAPGEF4 (BioGRID) [PMID 30745168]; RARS1 (BioGRID) [PMID 30745168]; RBM15B (IntAct) [PMID 16169070]; RECQL4 (BioGRID) [PMID 29229926]; REX1BD (IntAct/BioGRID) [PMID 19615732, 26496610]; RGS22 (BioGRID) [PMID 30745168]; RITA1 (BioGRID) [PMID 35701858]; RMC1 (BioGRID) [PMID 30745168].
PSMD14 interacts with RNF11 (BioGRID) [PMID 23751493]; RNF20 (IntAct/BioGRID) [PMID 19214193, 30745168]; RNH1 (BioGRID) [PMID 35530310]; RP1 (BioGRID) [PMID 30745168]; RPH3AL (BioGRID) [PMID 30745168]; RPL38 (BioGRID) [PMID 30745168]; RPL4 (BioGRID) [PMID 30745168]; RPN1 (IntAct/BioGRID) [PMID 24811749, 30745168]; RPN2 (IntAct/BioGRID) [PMID 24811749, 30745168]; RPP30 (BioGRID) [PMID 30745168]; RPS15A (BioGRID) [PMID 35530310]; RPS27A (BioGRID) [PMID 30745168, 35530310]; RPS3A (BioGRID) [PMID 30745168]; RSBN1L (BioGRID) [PMID 30745168]; RTCB (BioGRID) [PMID 30745168]; SAFB2 (BioGRID) [PMID 30745168]; SCYL2 (IntAct/BioGRID) [PMID 30745168, 32707033]; SEM1 (IntAct/BioGRID) [PMID 16239144, 17323924, 18775730, 24811749, 27342858, 28396413 and 1 more]; SERBP1 (BioGRID) [PMID 30745168]; SETX (BioGRID) [PMID 30745168]; SF3A2 (BioGRID) [PMID 35530310]; SF3A3 (BioGRID) [PMID 30745168]; SF3B4 (BioGRID) [PMID 30745168]; SGTA (BioGRID) [PMID 26169395, 35530310]; SH3D21 (BioGRID) [PMID 30745168].
PSMD14 interacts with SH3RF1 (BioGRID) [PMID 30745168]; SHROOM3 (BioGRID) [PMID 30745168]; SLC16A11 (IntAct) [PMID 28666119]; SNAI1 (BioGRID) [PMID 29331416, 33897885, 35506169]; SNRNP200 (IntAct) [PMID 24811749]; SNRNP27 (BioGRID) [PMID 30745168]; SOD1 (IntAct/BioGRID) [PMID 29128334]; SOS1 (BioGRID) [PMID 30745168]; SPAG5 (BioGRID) [PMID 30745168]; SPAG7 (BioGRID) [PMID 30745168]; SPATA9 (BioGRID) [PMID 30745168]; SPDL1 (BioGRID) [PMID 26344197]; SPINDOC (BioGRID) [PMID 30745168]; SPRTN (BioGRID) [PMID 33567341]; SPTBN1 (BioGRID) [PMID 30745168]; SQSTM1 (BioGRID) [PMID 32723828]; SRSF6 (BioGRID) [PMID 35530310]; STIP1 (BioGRID) [PMID 33239621]; STK38 (BioGRID) [PMID 30745168]; STK4 (BioGRID) [PMID 35831314]; STUB1 (BioGRID) [PMID 22939629, 32723828]; STXBP3 (BioGRID) [PMID 30745168]; SUCLA2 (IntAct/BioGRID) [PMID 19615732]; SUPT6H (BioGRID) [PMID 30745168]; SVOP (BioGRID) [PMID 30745168].
PSMD14 interacts with SYNE1 (BioGRID) [PMID 30745168]; SYNE2 (BioGRID) [PMID 30745168]; SYTL1 (BioGRID) [PMID 30745168]; TAB1 (BioGRID) [PMID 30745168]; TAF1 (BIND) [PMID 12808131]; TAMALIN (BioGRID) [PMID 30745168]; TCP1 (BioGRID) [PMID 30745168, 35530310]; TGFBR1 (BioGRID) [PMID 30745168, 35264186]; TGFBR2 (BioGRID) [PMID 28443643, 30745168, 31685442]; TGFBRAP1 (BioGRID) [PMID 30745168]; TLR9 (BioGRID) [PMID 30745168]; TMC2 (BioGRID) [PMID 30745168]; TMEM31 (BioGRID) [PMID 33961781]; TMEM67 (IntAct/BioGRID) [PMID 26638075]; TMOD1 (BioGRID) [PMID 30745168]; TMPRSS13 (BioGRID) [PMID 30745168]; TNIP1 (BioGRID) [PMID 30745168]; TOP1 (BioGRID) [PMID 33188014, 35271311]; TOP2A (BioGRID) [PMID 33188014]; TOP2B (BioGRID) [PMID 33188014]; TP53BP1 (IntAct/BioGRID) [PMID 29656893]; TP63 (BioGRID) [PMID 30745168]; TRAF6 (IntAct) [PMID 17353931]; TRIM28 (BioGRID) [PMID 29955894]; TRIM60 (BioGRID) [PMID 30745168].
PSMD14 interacts with TRIM67 (BioGRID) [PMID 36215168]; TRPC4AP (BioGRID) [PMID 30745168]; TTF1 (BioGRID) [PMID 30745168]; TTR (BioGRID) [PMID 30745168]; TUBA1A (BioGRID) [PMID 30745168]; TUBA1B (BioGRID) [PMID 30745168]; TUBA1C (BioGRID) [PMID 30745168]; TUBB (BioGRID) [PMID 30745168]; TUBB2A (BioGRID) [PMID 35530310]; TUBB2B (BioGRID) [PMID 30745168]; TUBB4B (BioGRID) [PMID 30745168]; TXN (BioGRID) [PMID 26344197]; TXNL1 (IntAct/BioGRID) [PMID 19349277, 19781552, 26496610]; UBA1 (BioGRID) [PMID 24743594]; UBA52 (BioGRID) [PMID 30745168, 35530310]; UBB (IntAct/BioGRID) [PMID 30479383, 30745168, 35530310]; UBC (BioGRID) [PMID 16196087, 27428775, 28190767, 30745168, 34642328, 35530310 and 1 more]; UBE2Q1 (BioGRID) [PMID 35831314]; UBE2V1 (BioGRID) [PMID 29537486, 35530310]; UBE3A (IntAct/BioGRID) [PMID 17323924, 22645313, 24743594, 26496610, 28821611, 29426014 and 4 more]; UBE3C (BioGRID) [PMID 17323924, 24743594, 31375563, 35530310]; UBL4A (BioGRID) [PMID 28821611]; UBLCP1 (IntAct/BioGRID) [PMID 27880917, 28539385]; UBQLN1 (BioGRID) [PMID 17323924, 27114451]; UBQLN2 (IntAct/BioGRID) [PMID 24811749, 27114451, 35530310].
PSMD14 interacts with UBQLN4 (BioGRID) [PMID 29666234]; UBR4 (BioGRID) [PMID 24743594]; UCHL5 (IntAct/BioGRID) [PMID 17323924, 18922472, 19490896, 19615732, 22863883, 24743594 and 6 more]; UFL1 (BioGRID) [PMID 32807901]; ULK2 (BioGRID) [PMID 30745168]; URI1 (BioGRID) [PMID 30745168]; USP14 (IntAct/BioGRID) [PMID 19615732, 22939629, 26344197, 27428775, 30425250, 30745168 and 2 more]; USP15 (BioGRID) [PMID 28276505, 28821611, 35530310]; USP9Y (IntAct) [PMID 19214193]; UTP4 (BioGRID) [PMID 30745168]; VASN (BioGRID) [PMID 30745168]; VCP (BioGRID) [PMID 35530310, 35562734, 35831314]; VIM (BioGRID) [PMID 30745168]; VIRMA (BioGRID) [PMID 29507755]; VPS13D (BioGRID) [PMID 30745168]; VPS52 (BioGRID) [PMID 30745168]; VSIG4 (BioGRID) [PMID 30745168]; WASHC4 (BioGRID) [PMID 30745168]; WDR5 (BioGRID) [PMID 33022573]; WDR77 (BioGRID) [PMID 30745168]; XCR1 (BioGRID) [PMID 30745168]; YIPF5 (IntAct/BioGRID) [PMID 26496610]; YJEFN3 (BioGRID) [PMID 30745168]; YWHAZ (BioGRID) [PMID 30745168]; ZC3H12B (BioGRID) [PMID 30745168].
PSMD14 interacts with ZDHHC5 (IntAct) [PMID 31402609]; ZMYM2 (BioGRID) [PMID 30745168]; ZNF26 (BioGRID) [PMID 30745168]; ZNF598 (BioGRID) [PMID 28685749]; ZRANB1 (BioGRID) [PMID 35944360].
PSMD14 is in a complex with ADRM1 (IntAct) [PMID 14681455, 19489727, 29636472]; PSMA1 (IntAct/CORUM) [PMID 11676531, 14681455, 19489727, 29636472]; PSMA2 (IntAct/CORUM) [PMID 11676531, 14681455, 19489727, 29636472]; PSMA3 (IntAct/CORUM) [PMID 11676531, 14681455, 19489727, 29636472]; PSMA4 (IntAct/CORUM) [PMID 11676531, 14681455, 19489727, 29636472]; PSMA5 (IntAct/CORUM) [PMID 11676531, 14681455, 19489727, 29636472]; PSMA6 (IntAct/CORUM) [PMID 11676531, 14681455, 19489727, 29636472]; PSMA7 (IntAct/CORUM) [PMID 11676531, 14681455, 19489727, 29636472]; PSMB1 (IntAct/CORUM) [PMID 11676531, 14681455, 19489727, 29636472]; PSMB2 (IntAct/CORUM) [PMID 11676531, 14681455, 19489727, 29636472]; PSMB3 (IntAct/CORUM) [PMID 11676531, 14681455, 19489727, 29636472]; PSMB4 (IntAct/CORUM) [PMID 11676531, 14681455, 19489727, 29636472]; PSMB5 (IntAct/CORUM) [PMID 11676531, 14681455, 19489727, 29636472]; PSMB6 (IntAct/CORUM) [PMID 11676531, 14681455, 19489727, 29636472]; PSMB7 (IntAct/CORUM) [PMID 11676531, 14681455, 19489727, 29636472]; PSMC1 (IntAct/CORUM) [PMID 9148964, 11676531, 14681455, 19489727, 29636472]; PSMC2 (IntAct/CORUM) [PMID 9148964, 11676531, 14681455, 19489727, 29636472]; PSMC3 (IntAct/CORUM) [PMID 9148964, 11676531, 14681455, 19489727, 29636472]; PSMC4 (IntAct/CORUM) [PMID 9148964, 11676531, 14681455, 19489727, 29636472]; PSMC5 (IntAct/CORUM) [PMID 9148964, 11676531, 14681455, 19489727, 29636472]; PSMC6 (IntAct/CORUM) [PMID 9148964, 11676531, 14681455, 19489727, 29636472]; PSMD1 (IntAct/CORUM) [PMID 9148964, 11676531, 14681455, 19489727, 29636472]; PSMD10 (CORUM) [PMID 9148964, 11676531]; PSMD11 (IntAct/CORUM) [PMID 9148964, 11676531, 14681455, 19489727, 29636472]; PSMD12 (IntAct/CORUM) [PMID 9148964, 11676531, 14681455, 19489727, 29636472].
PSMD14 is in a complex with PSMD13 (IntAct/CORUM) [PMID 9148964, 11676531, 14681455, 19489727, 29636472]; PSMD2 (IntAct/CORUM) [PMID 9148964, 11676531, 14681455, 19489727, 29636472]; PSMD3 (IntAct/CORUM) [PMID 9148964, 11676531, 14681455, 19489727, 29636472]; PSMD4 (IntAct/CORUM) [PMID 9148964, 11676531, 14681455, 19489727, 29636472]; PSMD5 (CORUM) [PMID 9148964, 11676531]; PSMD6 (IntAct/CORUM) [PMID 9148964, 11676531, 14681455, 19489727, 29636472]; PSMD7 (IntAct/CORUM) [PMID 9148964, 11676531, 14681455, 19489727, 29636472]; PSMD8 (IntAct/CORUM) [PMID 9148964, 11676531, 14681455, 19489727, 29636472]; PSMD9 (CORUM) [PMID 9148964, 11676531]; PSME1 (CORUM) [PMID 11676531]; PSME2 (CORUM) [PMID 11676531]; SEM1 (IntAct) [PMID 14681455, 19489727, 29636472].